Organism: Mus musculus
Source: Alliance of Genome Resources disease annotations
Evidence codes: IEA electronic annotation; TAS traceable author statement

Associated genes (8):
- Kcna4 (potassium voltage-gated channel, shaker-related subfamily, member 4): implicated via orthology, IEA based on Sh (Dme)
- Kcna10 (potassium voltage-gated channel, shaker-related subfamily, member 10): implicated via orthology, IEA based on Sh (Dme)
- Kcna5 (potassium voltage-gated channel, shaker-related subfamily, member 5): implicated via orthology, IEA based on Sh (Dme)
- Kcna7 (potassium voltage-gated channel, shaker-related subfamily, member 7): implicated via orthology, IEA based on Sh (Dme)
- Kcna3 (potassium voltage-gated channel, shaker-related subfamily, member 3): implicated via orthology, IEA based on Sh (Dme)
- Kcna2 (potassium voltage-gated channel, shaker-related subfamily, member 2): implicated via orthology, IEA based on Sh (Dme)
- Kcna1 (potassium voltage-gated channel, shaker-related subfamily, member 1): implicated, TAS (Kcna1<tm1Jmay>) PMID:12612586 | implicated via orthology, IEA based on KCNA1 (Hsa), Kcna1 (Rno), Sh (Dme)
- Kcna6 (potassium voltage-gated channel, shaker-related, subfamily, member 6): implicated via orthology, IEA based on Sh (Dme)

Disease: episodic ataxia type 1
An episodic ataxia that is characterized by periodic ataxia and frequent myokymic discharges, and has material basis in autosomal dominant inheritance of mutation in the potassium channel gene KCNA1.
Identifier: DOID:0050989
Synonyms: AEM; AEMK; EA1; EAM; episodic ataxia with myokymia; hereditary paroxysmal ataxia with neuromyotonia
Parent terms: is a Myokymia; is a episodic ataxia
